Organism: Rattus norvegicus
Source: Gene Ontology annotations
Aspect: molecular function
Evidence codes: IBA biological aspect of ancestor; IEA electronic annotation; ISO sequence orthology; ISS sequence or structural similarity

Genes annotated directly (3):
- Adrm1 (ADRM1 26S proteasome ubiquitin receptor): enables, ISS; ISO
- Psme1: contributes to, ISO | enables, IBA
- Psme2: contributes to, ISO | enables, IBA

Genes annotated directly: enables, ISO (8):
- Aph1a (aph-1A gamma-secretase subunit)
- Aph1b (aph-1 homolog B, gamma secretase subunit)
- Furin (furin (paired basic amino acid cleaving enzyme))
- Lgmn (legumain)
- Nrdc (nardilysin convertase)
- Psme3
- Rock2 (Rho-associated coiled-coil containing protein kinase 2)
- Vsir (V-set immunoregulatory receptor)

Genes annotated directly: enables, IEA; ISO (6):
- Ncstn (nicastrin)
- Psmd14 (proteasome 26S subunit, non-ATPase 14)
- Psenen (presenilin enhancer gamma secretase subunit)
- Malt1 (MALT1 paracaspase)
- Sfrp2 (secreted frizzled-related protein 2)
- Nlrc4 (NLR family, CARD domain containing 4)

Further genes annotated to more specific terms (8):
- Timm50 (translocase of inner mitochondrial membrane 50)
- Bad (BCL2-associated agonist of cell death)
- Nlrp1b (NLR family, pyrin domain containing 1B)
- Nlrp3 (NLR family, pyrin domain containing 3)
- Nlrp1a (NLR family, pyrin domain containing 1A)
- Pycard (PYD and CARD domain containing)
- Hspd1 (heat shock protein family D (Hsp60) member 1)
- Aim2 (absent in melanoma 2)

GO term: endopeptidase activator activity
Binds to and increases the activity of an endopeptidase.
Identifier: GO:0061133
Parent terms: is a peptidase activator activity; is a endopeptidase regulator activity
Child terms with annotated genes: cysteine-type endopeptidase activator activity (8)
